GO term: coenzyme A biosynthetic process
Species: Bos taurus
Database: Gene Ontology annotations
Description: The chemical reactions and pathways resulting in the formation of coenzyme A, 3'-phosphoadenosine-(5')diphospho(4')pantatheine, an acyl carrier in many acylation and acyl-transfer reactions in which the intermediate is a thiol ester.
Identifier: GO:0015937
Synonyms: CoA biosynthesis; coenzyme A anabolism; coenzyme A biosynthesis; coenzyme A formation; coenzyme A synthesis
Parent terms: is a coenzyme A metabolic process; is a sulfur compound biosynthetic process; is a purine-containing compound biosynthetic process; is a nucleoside phosphate biosynthetic process
Aspect: biological process
Evidence codes: IBA biological aspect of ancestor; IEA electronic annotation; ISS sequence or structural similarity

Genes annotated directly (4):
- PANK3 (pantothenate kinase 3): involved in, IEA; ISS; IBA
- ACAT1 (acetyl-CoA acetyltransferase 1): involved in, IEA
- PPCS (phosphopantothenoylcysteine synthetase): involved in, IBA; IEA
- PPCDC (phosphopantothenoylcysteine decarboxylase): involved in, IBA; IEA

Genes annotated directly: involved in, IEA; IBA (5):
- PANK1 (pantothenate kinase 1)
- DCAKD (dephospho-CoA kinase domain containing)
- COASY (Coenzyme A synthase)
- PANK2 (pantothenate kinase 2)
- PANK4 (pantothenate kinase 4 (inactive))
